P4HA3 (Homo sapiens): relations recorded in curated interaction databases

P4HA3 interacts with ACOT8 (IntAct/BioGRID) [PMID 32296183]; ACTR6 (IntAct/BioGRID) [PMID 28514442, 33961781]; ADRA2C (IntAct/BioGRID) [PMID 32296183]; AGAP1 (IntAct/BioGRID) [PMID 28514442, 33961781]; ANAPC11 (IntAct/BioGRID) [PMID 32296183]; ATN1 (IntAct/BioGRID) [PMID 32296183]; B9D2 (IntAct/BioGRID) [PMID 32296183]; BAG4 (IntAct/BioGRID) [PMID 32296183]; BCL2L11 (IntAct/BioGRID) [PMID 28514442]; BLOC1S2 (IntAct/BioGRID) [PMID 32296183]; C1QTNF2 (IntAct/BioGRID) [PMID 32296183]; CASKIN2 (IntAct/BioGRID) [PMID 28514442, 33961781]; CCDC8 (BioGRID) [PMID 33961781]; CEP43 (BioGRID) [PMID 33961781]; CERCAM (IntAct/BioGRID) [PMID 32296183]; CHAF1A (IntAct/BioGRID) [PMID 28514442, 33961781]; CKMT2 (IntAct/BioGRID) [PMID 32296183]; CLPP (IntAct/BioGRID) [PMID 32296183]; CSNK2A1 (BioGRID) [PMID 33961781]; CT55 (IntAct/BioGRID) [PMID 32296183]; CTAG1A (IntAct/BioGRID) [PMID 32296183]; CTAG1B (IntAct/BioGRID) [PMID 32296183]; CTNNBIP1 (IntAct/BioGRID) [PMID 32296183]; DISC1 (IntAct/BioGRID) [PMID 28514442, 33961781]; DMAP1 (IntAct/BioGRID) [PMID 28514442, 33961781].
P4HA3 interacts with DTNBP1 (IntAct/BioGRID) [PMID 25416956]; FAM120C (IntAct/BioGRID) [PMID 28514442, 33961781]; FAM136A (IntAct/BioGRID) [PMID 32296183]; FAM171A2 (IntAct/BioGRID) [PMID 28514442, 33961781]; FBRS (IntAct/BioGRID) [PMID 28514442, 33961781]; FIRRM (IntAct/BioGRID) [PMID 32296183]; FXR2 (IntAct/BioGRID) [PMID 28514442, 33961781]; GGA3 (IntAct/BioGRID) [PMID 32296183]; GPSM3 (IntAct/BioGRID) [PMID 32296183]; HASPIN (IntAct/BioGRID) [PMID 28514442, 33961781]; HGS (IntAct/BioGRID) [PMID 25416956, 32296183]; HSPA5 (IntAct/BioGRID) [PMID 28514442, 33961781]; KIF21A (IntAct/BioGRID) [PMID 28514442, 33961781]; KMT2B (IntAct/BioGRID) [PMID 28514442, 33961781]; KRTAP19-5 (IntAct/BioGRID) [PMID 32296183]; KRTAP6-1 (IntAct/BioGRID) [PMID 32296183]; KRTAP8-1 (IntAct/BioGRID) [PMID 32296183]; LRP2BP (IntAct/BioGRID) [PMID 32296183]; MAGEA2 (IntAct/BioGRID) [PMID 25416956, 31515488, 32296183]; MAGEA2B (IntAct/BioGRID) [PMID 25416956, 31515488, 32296183]; MAGEC2 (IntAct/BioGRID) [PMID 25416956, 31515488]; MCCD1 (IntAct/BioGRID) [PMID 32296183]; MEOX2 (IntAct/BioGRID) [PMID 25416956]; MSRA (IntAct/BioGRID) [PMID 32296183]; MTCL1 (IntAct/BioGRID) [PMID 28514442, 33961781].
P4HA3 interacts with NDN (BioGRID) [PMID 24722188, 26871637]; NF1 (IntAct/BioGRID) [PMID 28514442, 33961781]; NFATC2IP (IntAct/BioGRID) [PMID 28514442, 33961781]; NICN1 (IntAct/BioGRID) [PMID 32296183]; NUTM1 (IntAct/BioGRID) [PMID 25416956, 31515488, 32296183]; NXF1 (BioGRID) [PMID 22658674]; OIP5 (IntAct/BioGRID) [PMID 32296183]; P4HB (IntAct/BioGRID/HPRD) [PMID 12874193, 28514442, 33961781]; PATZ1 (IntAct/BioGRID) [PMID 28514442, 33961781]; PDF (IntAct/BioGRID) [PMID 28514442, 33961781]; PDIA2 (BioGRID) [PMID 14500733]; PEX14 (IntAct/BioGRID) [PMID 28514442, 33961781]; PPHLN1 (IntAct/BioGRID) [PMID 28514442, 33961781]; PRKN (BioGRID) [PMID 35256949]; PROP1 (IntAct/BioGRID) [PMID 32296183]; PSMB4 (IntAct/BioGRID) [PMID 32296183]; PWWP2A (IntAct/BioGRID) [PMID 28514442, 33961781]; PWWP2B (IntAct/BioGRID) [PMID 28514442, 33961781]; RBFOX1 (IntAct/BioGRID) [PMID 32296183]; RBM15B (IntAct/BioGRID) [PMID 28514442, 33961781]; RSRC2 (IntAct/BioGRID) [PMID 28514442, 33961781]; RUSC1 (IntAct/BioGRID) [PMID 32296183]; SATB1 (IntAct/BioGRID) [PMID 28514442, 33961781]; SCARA5 (IntAct/BioGRID) [PMID 32296183]; SCRIB (IntAct/BioGRID) [PMID 28514442].
P4HA3 interacts with SENP3 (BioGRID) [PMID 33961781]; SERTAD1 (IntAct/BioGRID) [PMID 25416956]; SERTAD3 (IntAct/BioGRID) [PMID 32296183]; SESTD1 (IntAct/BioGRID) [PMID 28514442, 33961781]; SF1 (IntAct/BioGRID) [PMID 28514442, 33961781]; SIX1 (IntAct/BioGRID) [PMID 28514442]; SLBP (IntAct/BioGRID) [PMID 28514442, 33961781]; SRCAP (IntAct/BioGRID) [PMID 28514442, 33961781]; SRRM1 (IntAct/BioGRID) [PMID 28514442, 33961781]; STMN3 (IntAct/BioGRID) [PMID 32296183]; TGOLN2 (BioGRID) [PMID 35696571]; TIGD5 (IntAct/BioGRID) [PMID 28514442, 33961781]; TLE5 (IntAct/BioGRID) [PMID 32296183]; TOX2 (IntAct/BioGRID) [PMID 32296183]; TP53BP2 (IntAct/BioGRID) [PMID 28514442, 33961781]; TRIM25 (BioGRID) [PMID 29117863]; TRPS1 (IntAct/BioGRID) [PMID 28514442, 33961781]; TSC2 (IntAct/BioGRID) [PMID 28514442, 33961781]; UBR5 (IntAct/BioGRID) [PMID 28514442, 33961781]; VPS37C (IntAct/BioGRID) [PMID 32296183]; VPS72 (IntAct/BioGRID) [PMID 28514442, 33961781]; WDR33 (IntAct/BioGRID) [PMID 28514442, 33961781]; WDR62 (IntAct/BioGRID) [PMID 25416956]; YAF2 (BioGRID) [PMID 33961781]; YEATS4 (IntAct/BioGRID) [PMID 28514442, 33961781].
P4HA3 interacts with YLPM1 (IntAct/BioGRID) [PMID 28514442, 33961781]; ZBTB7B (IntAct/BioGRID) [PMID 28514442, 32296183, 33961781]; ZC3H12A (IntAct/BioGRID) [PMID 25416956, 32296183]; ZMYND8 (IntAct/BioGRID) [PMID 28514442, 33961781]; ZNF318 (IntAct/BioGRID) [PMID 28514442, 33961781]; ZNF444 (IntAct/BioGRID) [PMID 28514442, 33961781]; ZNF579 (IntAct/BioGRID) [PMID 28514442, 33961781]; ZNF592 (IntAct/BioGRID) [PMID 28514442, 33961781]; ZNF687 (IntAct/BioGRID) [PMID 28514442, 33961781]; ZNF787 (IntAct/BioGRID) [PMID 28514442, 33961781]; ZNHIT1 (IntAct/BioGRID) [PMID 28514442, 33961781].
P4HA3 is in a complex with P4HB (CORUM) [PMID 14500733].